GO term: positive regulation of endothelial cell differentiation
Species: Homo sapiens
Database: Gene Ontology annotations
Description: Any process that activates or increases the frequency, rate or extent of endothelial cell differentiation.
Identifier: GO:0045603
Synonyms: up regulation of endothelial cell differentiation; up-regulation of endothelial cell differentiation; upregulation of endothelial cell differentiation
Parent terms: is a positive regulation of epithelial cell differentiation; is a regulation of endothelial cell differentiation
Regulates: positively regulates endothelial cell differentiation
Child terms with annotated genes: positive regulation of blood vessel endothelial cell differentiation (1)
Aspect: biological process
Evidence codes: IDA direct assay; IEA electronic annotation; IGI genetic interaction; IMP mutant phenotype; ISS sequence or structural similarity

Genes annotated directly (11):
- ATOH8 (atonal bHLH transcription factor 8): involved in, IDA PMID:24463812; IMP PMID:24463812
- BTG1 (BTG anti-proliferation factor 1): involved in, IMP PMID:15033446
- TMEM100 (transmembrane protein 100): involved in, ISS; IEA
- VEZF1 (vascular endothelial zinc finger 1): involved in, IMP (occurs in adult endothelial progenitor cell) PMID:27538588
- MIR199B (microRNA 199b): involved in, ISS
- MIR181A2 (microRNA 181a-2): involved in, IGI with RNAcentral:URS00003DA300_9606 PMID:22232059; IGI with RNAcentral:URS0000241987_9606 PMID:22232059
- MIR150 (microRNA 150): involved in, IDA PMID:23765923
- MIR21 (microRNA 21): involved in, IDA (part of cellular response to vascular endothelial growth factor stimulus) PMID:24356956
- MIR181B1 (microRNA 181b-1): involved in, IGI with RNAcentral:URS0000605E00_9606 PMID:22232059; IGI with RNAcentral:URS0000229622_9606 PMID:22232059
- MIR200C (microRNA 200c): involved in, IDA PMID:23765923
- MIR99B (microRNA 99b): involved in, IGI with RNAcentral:URS00002C10B3_9606 PMID:22232059; IGI with RNAcentral:URS00001C308D_9606 PMID:22232059

Genes annotated directly: involved in, IEA (5):
ACVRL1, BMP4, BMP6, GDF2, NOTCH1

Further genes annotated to more specific terms (1):
MIR34A
